Gene list: abnormality of carboxylic acid metabolism
Species: Homo sapiens
Database: Harmonizome dataset GWASdb SNP-Phenotype Associations
Description: An abnormality of the metabolism of a carboxylic acid. (Human Phenotype Ontology, HP_0004354)
Link: http://jjwanglab.org/gwasdb/gwasdb2/gwasdb2/go_trait/HP:0004354
Set type: phenotype
Association: gene-phenotype associations by manual GWAS curation
Measurement: genetic association by data aggregation from genome-wide association and other genetic association studies

Genes (20):
- MTHFR (methylenetetrahydrofolate reductase)
- CPS1 (carbamoyl-phosphate synthase 1)
- CBS (cystathionine beta-synthase)
- NOX4 (NADPH oxidase 4)
- FANCA (FA complementation group A)
- MTR (5-methyltetrahydrofolate-homocysteine methyltransferase)
- CUBN (cubilin)
- TRDMT1 (tRNA aspartic acid methyltransferase 1)
- PRDX1 (peroxiredoxin 1)
- FGF21 (fibroblast growth factor 21)
- SLC17A3 (solute carrier family 17 member 3)
- GTPBP10 (GTP binding protein 10)
- GALM (galactose mutarotase)
- PTPRD (protein tyrosine phosphatase receptor type D)
- PLXND1 (plexin D1)
- LAMB1 (laminin subunit beta 1)
- ZBTB16 (zinc finger and BTB domain containing 16)
- LINC00320 (long independently transcribed non-coding RNA 320)
- TAP1 (transporter 1, ATP binding cassette subfamily B member)
- KLK11 (kallikrein related peptidase 11)
